# Effects of PIP2 hydrolysis

Organism: Homo sapiens
Source: Harmonizome dataset Reactome Pathways 2024
Set type: pathway
Association: protein-pathway associations from curated pathways
Measurement: association by literature curation

Genes (27):
ABHD12 ABHD6 DAGLA DAGLB DGKA DGKB DGKD DGKE DGKG DGKH DGKI DGKK DGKQ DGKZ ITPR1 ITPR2 ITPR3 MGLL PRKCD PRKCE PRKCH PRKCQ RASGRP1 RASGRP2 TRPC3
TRPC6 TRPC7

Link: https://reactome.org/PathwayBrowser/#/R-HSA-114508
